# Severe combined immunodeficiency due to DCLRE1C deficiency ORPHA:275

Organism: Homo sapiens
Source: Enrichr library Orphanet Augmented 2021
Set type: genes associated with a disease
Resource: http://www.orphadata.org/

Genes (101):
STK17B, MCM9, ZNF586, SMCHD1, MTRF1, IL12RB1, MOB1A, SLFN12L, CNR2, ZNF169, CRLF3, PAPOLG, ARHGAP15, TRIM38, XRN1, CASP8, ZBTB24, ZNF766, MCPH1, VTI1A, IKZF3, GMEB1, LAX1, ZNF490, PTPN7,
NPAT, RRN3P3, BAZ1A, CNTRL, HELB, PIGB, SCYL3, DCLRE1C, STK4, SCLT1, CRACR2A, RAD51B, PATL2, ANKRD44, ATAD2B, ZC3HAV1, ACAP2, RSBN1L, ZNF611, ARID4B, CEP152, MIER1, BMS1P4, ZNF675, ZNF430,
USP15, SNX29P2, LY9, PTPN22, ZNF321P, ATP6V0A2, TUT7, ZNF765, ZCCHC7, KDM5A, SCAF11, MTO1, ARL17B, ZNF107, ZC3H12D, LINS1, MITD1, CDKAL1, ZNF136, ELF1, PTPN2, GPR18, CCDC18, TNFAIP8, PARP15,
CLEC2D, ZNF101, GDAP2, ZNF800, ZNF394, RNASEH2B, ZNF267, USP3, MIS18BP1, NSUN3, GCNT7, HAUS3, CYB5R4, PPHLN1, ZNF557, IRAK4, RHD, ZNF230, CENPC, NIBAN3, RAD9B, TRMT10B, KIN, CYP20A1, CEP135,
TRAF3IP3
